Disease: autosomal recessive nonsyndromic deafness 8
Species: Xenopus tropicalis
Database: Alliance of Genome Resources disease annotations
Description: An autosomal recessive nonsyndromic deafness that has material basis in mutation in the TMPRSS3 gene on chromosome 21q22.
Identifier: DOID:0110527
Synonyms: autosomal recessive deafness 8; AUTOSOMAL RECESSIVE NONSYNDROMIC HEARING LOSS 8; Deafness, Autosomal Recessive 10; Deafness, Autosomal Recessive 8/10; DEAFNESS, CHILDHOOD-ONSET NEUROSENSORY, AUTOSOMAL RECESSIVE 8; DFNB10
Parent terms: is a autosomal recessive nonsyndromic deafness
Evidence codes: IEA electronic annotation

Associated genes (1):
- tmprss3 (transmembrane serine protease 3): implicated via orthology, IEA based on TMPRSS3 (Hsa)
